# FOSL1_HCT116_hg19_1

Organism: Homo sapiens
Source: Harmonizome dataset ENCODE Transcription Factor Binding Site Profiles
Set type: transcription factor binding site profile
Association: gene-transcription factor binding site profile associations by binding of transcription factor near transcription start site of gene in cell line
Measurement: transcription factor DNA-binding by ChIP-seq

Genes (349):
CXCL8, ZSCAN32, DHX32, TDP1, SH3D19, FAM184A, LYPLA2, LY6K, CAPG, MIR3193, SRI, MALT1, ABCA12, PSME4, TMPRSS11D, CAP2, SNORD114-23, H2BC5, ZCCHC2, NXT2, HCFC1R1, MPV17, MIR4503, DNAJB1, ITGA2,
FLACC1, FXYD2, PPP3CA-DT, PCNX2, KRT18, TM4SF19, H1-2, GPX4, ISM1, ZNF827, WASH2P, GTF2IRD1, LAMB3, MIR3926-1, CPA4, SCN4A, NOS3, CAPN2, TRIM25, SLC75A1, ERCC1, DKFZP434J0226, MYDGF, TOR1AIP2, MEIOB,
CAPNS1, SPRING1, LAMC2, LSMEM1, IQCF1, S100A2, ATR, FGF9, ZNF174, PITHD1, LINC00114, SLC5A11, DST, BMAL2, LMNA, SLC7A2, HBEGF, LCMT1, MAOB, SCOC, MIR4756, SYTL3, MIR4472-2, ABLIM1, ADGRF3,
PNPLA8, CASKIN2, TSEN54, SBK3, TCN1, IER3, MIR4492, VSIR, PARP4, NOCT, SNORD114-28, KDM5C, STK40, BCAR1, HSPB8, MIRLET7A2, PDLIM2, CLRN1, PRPH2, SH2D3A, SLC20A1, XK, KHDC1L, DIRC1, SPMIP3,
ANO4, MFSD12, H1-4, MCC, GIMAP5, AEN, POFUT3, PAM, NUAK1, ASAP1, MIR4462, DMPK, CARHSP1, RHCG, ADGRA2, PLK2, KRT5, CAVIN3, TNFRSF12A, CLRN1-AS1, HELZ, ATF3, ZNF646, MIR4653, RBP1,
CNGB3, COBL, RCOR1, MSMO1, MIR4645, MIR3648-1, AHNAK2, SCRN1, FPR1, RNFT2, ATL2, ITIH4, LOC440028, ELF1, TSPAN5, ARMH3, PRECSIT, TFPI, CABLES2, ANKRD22, SHTN1, CHRNA9, HASPIN, TAGLN2, MBNL1,
MALAT1, SH3RF2, F3, GLIPR1L2, GRSF1, SNORD114-26, MELTF, ST7-AS2, ATF6, VTRNA1-1, PLEKHG4, MAGEB2, PPBPP2, ZNF562, ASB5, KLHL40, SNORD114-20, CRABP2, USP12, SNORD114-27, VTRNA1-2, SH3BP5, DDX60L, ZNF668, EIF4E,
RAET1E, CNTN1, IL20RB, PPP1R9B, PXK, TENT5B, UCN2, WDR74, AMOTL1, IQCN, KRT80, UFL1, C11orf68, MYH16, MIR2277, TTC9B, TMEM205, LOC648987, NIBAN2, KRT8, SNORD114-29, TM4SF19-DYNLT2B, S100A10, TUBA1C, TMEM221,
EMP3, MIR4713, MIR4692, C10orf95, KCNJ18, MIR21, SNORD114-22, FOSL2, SNORD114-21, RBMS2, KRTAP2-4, MXI1, SERTAD4-AS1, CA3, RAB24, LOC100131496, MYO6, LIPG, BCL2L15, LOC728084, RANBP6, CTNNAL1, CHST11, ZNF620, CGB1,
LOC554223, SRPX2, CTTN, CCDC121, MIR3926-2, SHC3, MICALL1, SGMS2, GPN1, BCL9L, DAPP1, NEK6, FAM86DP, KLHL41, TLN2, DEFB135, MIR4439, BFSP1, TGIF1, SPATA12, SNAR-G1, GJB3, MIR583, SERPINA3, LAMC1,
CRLF2, SLFN12, ASB9, ATXN7L2, IPPK, APOBEC1, RTN4, PADI3, DRAP1, CLCF1, ISG20, MICAL2, SNORD114-24, RHBDF1, ARL14, PTPRN, MIR3973, TLR6, LOC100505782, NOP14-AS1, MACC1, HTR7, EMP1, P4HTM, MCOLN1,
FLJ42351, SPRR1A, ATXN1, ABCA15P, PLA2G2E, SNORA14A, SCARNA27, COL7A1, KPNA7, LINC00460, POLD4, PTPRE, IGFN1, IL15RA, KLKP1, TMEM14A, ATP9A, DOCK7, LINC00862, RUNX1, CHI3L2, SERTAD4, MIR3687-1, DDIT4, MT2A,
ZKSCAN1, MAB21L4, TMEM132A, IL31RA, ANXA3, MIR569, SAT1, ALDH3A2, CTNNA1, POGLUT3, SNORD114-31, ATP8B3, LTBP3, ADORA3, LINC03042, OR7G3, MIR561, LINC00242, NPTN, CENATAC, ST3GAL4, THOC6, CLU, GARIN2, MICALL2,
HOMER3, SELENOI, GADD45A, TESC, DENND4A, REPIN1, CLDN16, GPR87, EFCAB11, VIM, SPINT1, MIR1288, MDM2, CCDC159, YAP1, SLC35D2, PCSK5, MIR3198-2, MIR4799, PRNP, MIR30B, CEBPA, MAGI1, HRH1
